positive regulation of autophagic cell death
Mus musculus, Gene Ontology annotations

Any process that activates or increases the frequency, rate or extent of autophagic cell death.

Identifier: GO:1904094
Synonyms: positive regulation of programmed cell death by macroautophagy; up regulation of autophagic cell death; up regulation of programmed cell death by macroautophagy; up-regulation of autophagic cell death; up-regulation of programmed cell death by macroautophagy; upregulation of autophagic cell death
Parent terms: is a positive regulation of programmed cell death; is a regulation of autophagic cell death
Regulates: positively regulates autophagic cell death
Aspect: biological process
Evidence codes: IEA electronic annotation; ISO sequence orthology

Genes annotated directly (1):
- Dapk1 (death associated protein kinase 1): involved in, IEA; ISO
